Organism: Rattus norvegicus
Source: miEAA, GO Annotations indirect mature

microRNAs (2):
- rno-miR-34a-3p
- rno-miR-34a-5p

microRNA set: endocardium development (GO:0003157)
